# GOBP_POSITIVE_REGULATION_OF_3_UTR_MEDIATED_MRNA_STABILIZATION

Organism: Mus musculus
Source: MSigDB 2026.2.Mm, GO biological process

positive regulation of 3'-UTR-mediated mRNA stabilization

Members (7):
Arid5a, Elavl4, Larp4b, Qki, Rbm24, Tent4a, Tent4b

Exact source: GO:1905870
